BRD2
Homo sapiens, miEAA, TransmiR Transcription factors precursor

microRNAs (47):
hsa-mir-10394, hsa-mir-10396a, hsa-mir-1281, hsa-mir-1302-3, hsa-mir-2467, hsa-mir-2909, hsa-mir-30c-1, hsa-mir-30e, hsa-mir-3121, hsa-mir-3163, hsa-mir-3184, hsa-mir-326, hsa-mir-340, hsa-mir-3648-2, hsa-mir-3908, hsa-mir-3913-1, hsa-mir-3913-2, hsa-mir-3940, hsa-mir-423, hsa-mir-4278, hsa-mir-4440, hsa-mir-4441, hsa-mir-4477a, hsa-mir-4485, hsa-mir-4503,
hsa-mir-4644, hsa-mir-4727, hsa-mir-4737, hsa-mir-4745, hsa-mir-4754, hsa-mir-4782, hsa-mir-5009, hsa-mir-5094, hsa-mir-5187, hsa-mir-623, hsa-mir-636, hsa-mir-6801, hsa-mir-6805, hsa-mir-6825, hsa-mir-6840, hsa-mir-6866, hsa-mir-6877, hsa-mir-7155, hsa-mir-761, hsa-mir-8071-1, hsa-mir-8089, hsa-mir-943
